Organism: Homo sapiens
Source: DSigDB
Evidence: PubChem bioassay activity

Targets (6):
- AHR (aryl hydrocarbon receptor): Potency 13.3332 uM
- HTR2A (5-hydroxytryptamine receptor 2A)
- HTR2B (5-hydroxytryptamine receptor 2B)
- HTR2C (5-hydroxytryptamine receptor 2C)
- HTR6 (5-hydroxytryptamine receptor 6)
- HTR7 (5-hydroxytryptamine receptor 7)

Compound: Mesulergine
